Organism: Homo sapiens
Source: Probes & Drugs

Targets (14):
- RORC (RAR related orphan receptor C): biochemical pActivity 4.45
- FBXO3 (F-box protein 3): biochemical pActivity 5.9
- CAWG_05553: cellular pActivity 4.96
- AMPC: biochemical pActivity 5.55
- ALDH1A1 (aldehyde dehydrogenase 1 family member A1): biochemical pActivity 5.75
- CRHR2 (corticotropin releasing hormone receptor 2): biochemical pActivity 5.37
- KDM4E (lysine demethylase 4E): biochemical pActivity 5.85
- CRHBP (corticotropin releasing hormone binding protein): biochemical pActivity 5.37
- MEN1 (menin 1): biochemical pActivity 4.45
- KMT2A (lysine methyltransferase 2A): biochemical pActivity 4.35
- FTL (ferritin light chain): biochemical pActivity 4.7
- FFP: biochemical pActivity 5.7
- LMNA (lamin A/C): biochemical pActivity 4.8
- MAPT (microtubule associated protein tau): biochemical pActivity 5.3

Compound: PD227769
